# gga-miR-1643-5p

Organism: Gallus gallus
Source: miRDB v6.0
Method: targets predicted by MirTarget, scored from 50 to 100; a score above 80 is most likely real

Predicted targets, score 80 to 90 (30):
CNTNAP4, EPC2, FAF1, FAM13C, FIGN, GDAP2, GPR62, GRIA2, GRIA4, HMGN1, KBP, KCNG4, KLHL5, KTI12, LRP1B, NPEPL1, PAPD5, PRRG4, RBM12, RFX7, RILPL1, RORA, SETD2, SHOX2, SLC35F5,
SMARCA2, TRIL, VGLL1, YY2, ZEB1

Predicted targets, score 90 to 100 (10):
AHSA2 CPPED1 GFM1 GLRX5 LOC100858777 MRPS6 NUP88 PHF20L1 RAB12 SLC13A2

Transcript models since retired from RefSeq, score 80 or more (12):
XM_004941941 NM_001012585 XM_015287554 XM_015287553 XM_015281305 XM_015281775 XM_015285667 XM_004942982 XM_015287552 XM_003641991 XM_015288024 XM_015289938
